manganese ion transmembrane transport
Candida dubliniensis CD36, Gene Ontology annotations

A process in which a manganese ion is transported from one side of a membrane to the other by means of some agent such as a transporter or pore.

Identifier: GO:0071421
Synonyms: manganese ion membrane transport; transmembrane manganese transport
Parent terms: is a manganese ion transport; is a monoatomic cation transmembrane transport
Aspect: biological process
Evidence codes: IEA electronic annotation

Genes annotated directly (2):
- PMR1 (Ca(2+)/Mn(2+)-transporting P-type ATPase): acts upstream of or within, IEA
- SMF12 (divalent metal ion transporter): acts upstream of or within, IEA
